# Body Composition

Organism: Homo sapiens
Source: Harmonizome dataset dbGAP Gene-Trait Associations
Set type: trait
Association: gene-trait associations curated from genetic association studies
Measurement: genetic association by data aggregation from genome-wide association and other genetic association studies

Genes (36):
- NPAS3 (neuronal PAS domain protein 3)
- CMTM8 (CKLF like MARVEL transmembrane domain containing 8)
- SYCP1 (synaptonemal complex protein 1)
- MYRIP (myosin VIIA and Rab interacting protein)
- TSPAN2 (tetraspanin 2)
- GALNT18 (polypeptide N-acetylgalactosaminyltransferase 18)
- PTN (pleiotrophin)
- FOXN3 (forkhead box N3)
- KDM4C (lysine demethylase 4C)
- MCTP1 (multiple C2 and transmembrane domain containing 1)
- ADGRB3 (adhesion G protein-coupled receptor B3)
- GLIS1 (GLIS family zinc finger 1)
- ZNF415 (zinc finger protein 415)
- MYH15 (myosin heavy chain 15)
- DGKH (diacylglycerol kinase eta)
- ST8SIA1 (ST8 alpha-N-acetyl-neuraminide alpha-2,8-sialyltransferase 1)
- SDCCAG8 (SHH signaling and ciliogenesis regulator SDCCAG8)
- TRPC7 (transient receptor potential cation channel subfamily C member 7)
- RARB (retinoic acid receptor beta)
- SRI (sorcin)
- MCTP2 (multiple C2 and transmembrane domain containing 2)
- KCTD10 (potassium channel tetramerization domain containing 10)
- PDE11A (phosphodiesterase 11A)
- ZFHX2 (zinc finger homeobox 2)
- LDB2 (LIM domain binding 2)
- PLB1 (phospholipase B1)
- FHIT (fragile histidine triad diadenosine triphosphatase)
- ALOX12B (arachidonate 12-lipoxygenase, 12R type)
- CDSN (corneodesmosin)
- PSORS1C1 (psoriasis susceptibility 1 candidate 1)
- SBF2 (SET binding factor 2)
- TM4SF4 (transmembrane 4 L six family member 4)
- ARVCF (ARVCF delta catenin family member)
- LYST (lysosomal trafficking regulator)
- PDE4D (phosphodiesterase 4D)
- CDH12 (cadherin 12)
